Organism: Homo sapiens
Source: Enrichr library Rummagene signatures
Set type: gene sets mined from supplementary tables of open-access papers
Resource: https://rummagene.com/

Labelled up (429):
AASS, ABCA5, ABCC4, ABCG2, ABHD2, ABLIM3, ABTB2, ADAM32, AFDN, AGPAT4, AGRN, AHI1, AHNAK, ALDH1L1, ALG11, ALPG, ALPI, ALPP, ANO2, ANXA1, AP3B1, APLP2, ARHGAP28, ARHGAP29, ARHGAP31,
ARHGAP42, ARHGEF26, ARL4A, ARSG, ARSJ, ASAP1, ASAP2, ASCC3, ASH1L, ASPH, ATAT1, ATG16L1, ATP6V1D, ATXN7, B3GLCT, B4GALT1, BAIAP2, BCO2, BDKRB1, BDKRB2, BDP1, BTAF1, C2CD3, CALHM2, CAP2,
CAPN1, CARD10, CCDC146, CCDC169, CCNA1, CCNYL1, CCNYL2, CCNYL3, CD177, CDADC1, CDKN2A, CDKN2B, CENATAC, CEP152, CEP76, CEP89, CFLAR, CHKA, CHRNA10, CLCF1, CLDN10, CLIC5, CNOT4, COCH, COL13A1,
CPA4, CPAP, CPVL, CRY1, CSF2, CST6, CTDSPL, CWC25, CXCL16, CYB5R2, CYFIP1, CYP1A2, CYTH3, DAPK1, DCLK1, DDX17, DENND5B, DERL2, DGCR8, DGKA, DIAPH3, DICER1, DIS3L2, DNAH12, DNAJC15,
DNAJC16, DNAJC3, DOCK5, DOCK9, DPF3, DPP8, DRC10, DSE, DUSP5, DUSP6, DZIP1, ECHDC2, EDN1, EHF, EIF2AK3, ELF4, ENDOD1, ENTPD4, EP400, EPS8L2, ERC1, ESF1, EXOC6B, EZR, F3,
FAM209A, FAM209B, FAM25A, FAM25C, FAM25G, FBP1, FBXW10, FBXW10B, FGD4, FGFR3, FLNB, FMN1, FNBP1L, FOXA2, FOXD1, FOXJ2, FOXO1, FRZB, FSCN1, GAB1, GDA, GFPT2, GJA3, GM2A, GNE,
GOSR1, GPRC5A, GSK3B, GUCA1B, GXYLT1, HDAC10, HECTD2, HEPH, HERC2, HIPK3, HOXB2, HOXB3, HOXB5, HR, HRH1, HSPH1, IFNE, IGF2BP3, IGF2R, IGLL1, IGLL5, IGSF3, IL15, INTS6, IRS1,
ITGA3, ITGAV, ITGBL1, ITPRID2, ITPRIP, ITSN2, JAK1, JAZF1, KANK2, KAT2B, KCNK1, KCTD1, KLK10, KMT2A, KMT2C, KPNA3, KRT20, KRTAP3-1, LACC1, LAMA5, LAMC2, LANCL3, LCAT, LEPROT, LHFPL4,
LMO7, LPP, LRCH1, LRRC37A, LRRC37A2, LRRC37A3, LRRC37B, LRRC73, LRRC8A, LTB, MAB21L1, MACC1, MACF1, MAFG, MAGI1, MAMLD1, MAP3K14, MAP3K8, MAP4K5, MATN4, MB21D2, MCFD2, MDFIC, ME1, MED1,
MED13, MED9, MEIS2, METTL21A, MFGE8, MICAL2, MID1, MINDY2, MLLT11, MLPH, MPHOSPH8, MPRIP, MRC1, MYCBP2, MYH3, MYO5A, NALF1, NBEA, NCBP3, NDFIP2, NEDD4L, NEK11, NEK3, NFIB, NFKBIE,
NHLRC3, NIN, NKTR, NPC1, NPFF, NQO1, NR2E3, NT5E, NUP58, OLFML3, OPN3, OSBP2, OSM, P3H3, PALS1, PAN3, PARD3B, PARP4, PDE8A, PDGFA, PDLIM5, PHKB, PHKG2, PHLDA3, PHLPP2,
PHYHD1, PID1, PIP5K1A, PIWIL4, PKP4, PLAU, PLAUR, PLCL2, PLEKHH1, PLEKHM1, PLEKHO1, PLS3, POU2F1, PPM1K, PPP1R14C, PPP2R2D, PRRG1, PTPN14, PTPRG, PTPRR, PXN, QPRT, RAB3GAP1, RAB3IP, RABGAP1,
RAPGEF2, RASGRF1, RASGRF2, RBM26, RBMS1, RBMS3, RBPMS, RC3H1, RGCC, RHBDL2, RHOD, RHOF, RHPN2, RHPN2P1, RNF112, RUFY2, S100A16, SAG, SASH1, SAV1, SCARA3, SCEL, SCIN, SDC4, SEC14L1,
SEC61A2, SEL1L3, SEMA5A, SEMG1, SEMG2, SERTAD2, SETD5, SH2D5, SH3KBP1, SLC12A4, SLC1A1, SLC25A20, SLC25A29, SLC2A14, SLC2A3, SLC35G3, SLC35G4, SLC35G5, SLC35G6, SLC3A1, SLC46A3, SLC7A6, SLC9D1, SLITRK1, SMG1,
SNX29, SNX29P2, SNX9, SP100, SPACA6, SPAG9, SPART, SPEN, SPRED2, SPRY2, SPTB, SPTBN5, SPTLC2, SREK1, STAP2, STX11, STX1A, SUPT20H, SYF2, SYNE2, TAB3, TAC3, TAF1, TAF1L, TAS2R10,
TCAF1, TEAD1, TEX38, TGM1, THBS1, TIMP3, TINAGL1, TMC6, TMEM170B, TMEM39A, TMEM44, TMEM87B, TMOD3, TMSB4X, TNFRSF12A, TNFRSF21, TNNC1, TNRC6C, TPCN1, TRAF3, TRPV1, TSPAN2, TTC17, TTC7A, TTC9,
TTLL5, TUBGCP3, TXK, UBOX5, UFM1, UGGT2, UGT1A6, ULBP1, ULBP2, ULBP3, USP43, USP47, VASP, VGLL3, WASF3, WBP4, WDFY2, WDR27, WHAMM, WNT10A, WWC2, YOD1, ZBTB43, ZDHHC20, ZDHHC21,
ZIC5, ZMYM2, ZMYND15, ZNF880

Gene set: PMC6551473-mmc3.xlsx-All Up-Unnamed 1
Study: PMC6551473
